Organism: Homo sapiens
Source: Enrichr library Rummagene signatures
Set type: gene sets mined from supplementary tables of open-access papers
Resource: https://rummagene.com/

Labelled up (71):
- ITGA3 (integrin subunit alpha 3)
- PCDHB5 (protocadherin beta 5)
- GSN (gelsolin)
- IGFBP2 (insulin like growth factor binding protein 2)
- PYGL (glycogen phosphorylase L)
- FRAS1 (Fraser extracellular matrix complex subunit 1)
- ANKRD1 (ankyrin repeat domain 1)
- JCAD (junctional cadherin 5 associated)
- IGFBP3 (insulin like growth factor binding protein 3)
- SPINT2 (serine peptidase inhibitor, Kunitz type 2)
- TAGLN (transgelin)
- S100A11 (S100 calcium binding protein A11)
- BACE2 (beta-secretase 2)
- SORCS2 (sortilin related VPS10 domain containing receptor 2)
- HAPLN3 (hyaluronan and proteoglycan link protein 3)
- GLIPR1 (GLI pathogenesis related 1)
- TUBB6 (tubulin beta 6 class V)
- ARHGDIB (Rho GDP dissociation inhibitor beta)
- CNN1 (calponin 1)
- KCTD12 (potassium channel tetramerization domain containing 12)
- RGS5 (regulator of G protein signaling 5)
- CDKN1A (cyclin dependent kinase inhibitor 1A)
- ANXA1 (annexin A1)
- THBS1 (thrombospondin 1)
- CAVIN1 (caveolae associated protein 1)
- LIMS2 (LIM zinc finger domain containing 2)
- EPS8L2 (EPS8 signaling adaptor L2)
- SH3BGRL3 (SH3 domain binding glutamate rich protein like 3)
- KLF5 (KLF transcription factor 5)
- PDLIM3 (PDZ and LIM domain 3)
- SFXN3 (sideroflexin 3)
- S100A4 (S100 calcium binding protein A4)
- S100A13 (S100 calcium binding protein A13)
- SAMD4A (sterile alpha motif domain containing 4A)
- S100A16 (S100 calcium binding protein A16)
- PTPRE (protein tyrosine phosphatase receptor type E)
- PLAT (plasminogen activator, tissue type)
- PRSS23 (serine protease 23)
- LIPG (lipase G, endothelial type)
- RGS4 (regulator of G protein signaling 4)
- TNFRSF12A (TNF receptor superfamily member 12A)
- MAFB (MAF bZIP transcription factor B)
- HBEGF (heparin binding EGF like growth factor)
- PCDH7 (protocadherin 7)
- CLU (clusterin)
- SYTL2 (synaptotagmin like 2)
- GPR153 (G protein-coupled receptor 153)
- SEMA3F (semaphorin 3F)
- CHRDL1 (chordin like 1)
- FLNC (filamin C)
- ACTC1 (actin alpha cardiac muscle 1)
- SPARC (secreted protein acidic and cysteine rich)
- LMCD1 (LIM and cysteine rich domains 1)
- TAGLN2 (transgelin 2)
- CCDC69 (coiled-coil domain containing 69)
- PRDM1 (PR/SET domain 1)
- LUM (lumican)
- VSTM4 (V-set and transmembrane domain containing 4)
- CPA4 (carboxypeptidase A4)
- MAMDC2 (MAM domain containing 2)
- PRSS35 (serine protease 35)
- AQP3 (aquaporin 3 (Gill blood group))
- LOX (lysyl oxidase)
- LCTL (lactase like)
- PALM2AKAP2 (PALM2 and AKAP2 fusion)
- HSPB8 (heat shock protein family B (small) member 8)
- S100A10 (S100 calcium binding protein A10)
- MYLK (myosin light chain kinase)
- CLSTN2 (calsyntenin 2)
- CARMIL1 (capping protein regulator and myosin 1 linker 1)
- CCN2 (cellular communication network factor 2)

Gene list: PMC4686761-ncomms10068-s3.xlsx-S2B-NSC Up overlap-Supplementary Data 2B - Expression Of Genes In NSCs Up-Regulated 2 Fold Change In Both MSC PTEN- - Vs MSC PTEN And NSC PTEN- - Vs NSC PTEN
Study: PMC4686761
